Gene set: HCC2935
Species: Homo sapiens
Database: Harmonizome dataset CCLE Cell Line Gene CNV Profiles
Set type: cell line
Association: gene-cell line associations by copy number variation of gene across cell lines
Measurement: copy number variation by microarray

High copy number (1092):
CBLB, ALCAM, OSMR, STXBP6, JARID2, CSHL1, GGT3P, ZNF658, HLA-DQA1, LOC652276, FLJ42627, PDPK1, ERVK13-1, WDR7, GGT8P, CMIP, MICALL2, MIR339, GPR158, GPR146, GPER1, FLJ44511, PDGFA, AP5Z1, MIR4656,
LOC285847, CLPSL2, MIR5690, ARMC12, LHFPL5, FOXK1, ETV7, ZFAND2A, UNCX, ZDHHC4, INTS15, ZNF853, ZNF12, DAZ1, CACNG2, PSMG3, TFAMP1, PSMG3-AS1, LOC442497, FOXL3-OT1, SSTR3, IL2RB, C1QTNF6, TMPRSS6, GRID2IP,
FAM220A, RAC1, KDELR2, GET4, RAC2, ADAP1, CYTH3, SUN1, FAM20C, DNAAF5, PRKAR1B, SHISAL1, SRPK1, PMS2CL, SLC26A8, BRPF3, PXT1, PNPLA1, KCTD20, MAPK13, MAPK14, LINC00207, SGSM3, DAGLB, RTL6,
ACTR3BP2, FAM133DP, INTS1, HYDIN, IFT27, MAFK, TMEM184A, RNF216P1, PVALB, RADIL, PAPOLB, NUP50-DT, FANCE, RPL10A, RBAKDN, RBAK, RBAK-RBAKDN, MMD2, MIOS, RPA3, MRM2, NUDT1, AIMP2, UMAD1, SNX8,
EIF2AK1, CSF2RB, NCF4, SAMM50, PNPLA3, USP42, PNPLA5, CARD11, LINC00229, ELFN1, PARVG, MIR4655, BNIP5, STK38, MPPED1, EIF3B, EFCAB6-AS1, CHST12, OCM, EFCAB6, SLC29A4, CHLSN, NOL12, MCAT, BIK,
C1GALT1, LL22NC01-81G9.3, SACK1F, ZNF410, LOC100130899, CIMIP4, TST, MPST, ENTPD5, KCTD17, TULP1, DEF6, KIAA0930, MIR1249, TCP11, TEAD3, NUP50, PSG8, FAM161B, SULT4A1, ZNF815P, PPARD, MIR3909, TOM1, HMGXB4,
LINC02907, GLCCI1, CYP2W1, BRAT1, COX19, PHETA2, NAGA, AMZ1, CYTH4, TTYH3, HMOX1, ICA1, PARVB, MAD1L1, ELFN2, LINC02914, SRSF3, MIR3925, MIR33A, TTLL1, TAF11, SNRPC, TTLL12, WIPI2, LGALS1,
TSPO, MIR4648, LFNG, MCHR1, RNF216-IT1, TNRC18, ZNF76, CHGA, GOLGA5, PACSIN2, CDC42EP1, LGALS2, SH3BP1, PDXP, LGMN, PTGR2, ADSL, MIR4505, SCUBE3, RASD2, MIR659, MIR658, GRAP2, APOL5, ANKRD54,
GALR3, MB, BBOF1, ALDH6A1, LYSET, MOAP1, MIR4709, NPC2, ISCA2, PHF21B, CHADL, RPL23AP82, EIF3L, COL26A1, SYNDIG1L, ABCD4, KIF26A, ASPG, MIR203A, MIR203B, COL28A1, SMDT1, SYNE3, NDUFA6, DHRS4L2,
VRTN, GLRX5, SCARNA13, SNHG10, MIR1275, TNRC6B, VSX2, LOC100131257, CDKN1A, SPDEF, ST13, MIR4766, GRM4, ILRUN, ENTHD1, ACR, ATP5MJ, TDRD9, RD3L, PPP1R13B-DT, MIR1281, PROX2, RPS6KL1, DLST, ARFGAP3,
LINC00898, ATP5MGL, H1-0, GCAT, RNF216, ACTB, FSCN1, MOK, MIR589, FBXL18, UPK3A, WDR20, ZNF839, TRIOBP, GON7, ITPK1-AS1, UBR7, MFNG, COX8C, CARD10, GGA1, PMS2, AP1G2, BTBD7, JPH4,
DHRS4-AS1, MAFF, DHRS2, DNAJB7, PNMA1, TCL6, TCL1B, TCL1A, SLC24A4, WBP2NL, RBX1, TUNAR, SIRAL2, MIR4534, SOX10, APOL6, POLR2F, LINC01550, PHF5A, TOB2, FCF1, AREL1, ANKS1A, SNORA79, NDUFB1,
CPSF2, MIOX, ADM2, SBF1, SCUBE1, AMN, LMF2, ARSA, NCAPH2, PRIMA1, SEPTIN3, CBX7, PACSIN1, ATXN3, NFAM1, RPS10, IQCE, KDM5D, CCDC134, TXLNGY, PPP6R2, BCORP1, RAB44, PDGFB, SMIM29,
HMGA1, NRL, CPNE6, CARMIL3, FITM1, DCAF11, EMC9, PSME2, PSME1, PCK2, BLTP3A, RNU12, TTTY14, FOXN3, HSP90AA1, CYB5R3, DHRS4L1, MIR1247, DIO3, DIO3OS, YLPM1, ATF4, RPS19BP1, ISX, LARGE-AS1,
CACNA1I, L3MBTL2, RIN3, SEL1L, GSC, PGF, ZC2HC1C, EIF2B2, MLH3, RIOX1, A4GALT, CINP, GSKIP, SLC10A1, RIBC2, SMC1B, ATG2B, C14orf132, BDKRB2, BDKRB1, LTBP2, EP300, LOC284933, ACOT6, MIR4762,
ZFHX2, THTPA, CCDC177, EVL, DEGS2, CDPF1, ITPK1, DENND6B, SHANK3, FOXN3-AS1, GNA12, MIR4307, FBLN1, APOBEC3D, C22orf23, FOXN3-AS2, APOBEC3C, VRK1, POLR3H, SCO2, GTF2A1, MICALL1, DICER1, MIR3173, ACO2,
MCM5, TSPY8, TSPY1, SMIM45, TRAF3, ZFYVE1, TNFRSF13C, DCAF4, RNF31, CHMP4A, REC8, TM9SF1, IPO4, TSSK4, MDP1, IRF9, FAM197Y2, FAM197Y5, NEDD8, NEDD8-MDP1, GMPR2, XPNPEP3, TINF2, SHISA8, CENPM,
APOBEC3H, TSPY4, TSPY3, HDAC10, MAPK11, MAPK12, PLXNB2, CEBPE, C14orf119, RBM25, TGM1, CPT1B, CHKB-CPT1B, NUDT3, RPS10-NUDT3, CSDC2, PMM1, ZFYVE21, LOC100506472, TAB1, SNORD43, RPL3, SNORD83A, SNORD83B, SNORD139,
CDC42BPB, XRCC3, PPIL1, C6orf89, MIR3201, MGAT3, MIEF1, TEF, PI16, CCDC196, MRTFA, PPP1R13B, RANGAP1, C22orf46P, GARIN2, CPNE5, SYNGR1, TTC9, ADAM20, MED6, ADAM20P1, ERH, ADAM21, SYNJ2BP, MAP3K9,
DHRS4, UTY, LINC00239, GSTZ1, WNT7B, NOXRED1, APOBEC3A, USP9Y, SERPINA3, SERPINA4, SERPINA5, SERPINA13P, BEGAIN, TMED8, WDR25, CEP128, SLC25A47, LINC00523, WARS1, SLC25A29, ATXN10, DLK1, MIR345, SNORD113-1, MEG8,
SNORD113-2, MIR1185-2, MIR376A2, MIR376A1, MIR1193, MIR1197, MIR376C, MIR376B, MIR379, SNORD114-31, SNORD114-30, SNORD114-20, SNORD114-1, SNORD114-6, SNORD114-5, SNORD114-4, MIR494, MIR337, MIR136, MIR665, MIR889, MIR411, SNORD114-14, MIR539, MIR493,
MIR495, MIR300, MIR381, MIR380, MIR323A, MIR2392, MIR654, MIR543, MIR758, MIR1185-1, MIR487B, SNORD114-22, SNORD114-23, SNORD114-21, SNORD114-26, SNORD114-27, SNORD114-24, SNORD114-25, SNORD114-28, SNORD114-29, MIR299, MIR433, MIR432, MIR431, DDX3Y,
SNORD113-9, SNORD113-4, SNORD113-5, SNORD113-6, SNORD113-7, RTL1, MIR329-2, MIR329-1, SNORD114-8, MIR127, SNORD114-9, SNORD114-3, SNORD114-2, SNORD114-7, SNORD114-19, SNORD114-18, SNORD114-13, SNORD114-12, SNORD114-11, SNORD114-10, SNORD114-17, SNORD114-16, SNORD114-15, YY1, MIR770,
MEG3, MIR409, MIR485, MIR154, MIR134, MIR410, MIR668, MIR369, MIR541, MIR412, MIR496, MIR382, MIR323B, MIR656, MIR655, MEG9, MIR487A, MIR377, CELSR1, PPP2R5C, POLDIP3, ANKRD9, GTSE1-DT, TTC38, MIR4309,
ACYP1, PKDREJ, SLC16A8, LOC100289511, SRSF5, SUSD6, PICK1, SERPINA6, ADAM21P1, PPP4R4, COX16, SERPINA10, IFI27L2, IFI27, IFI27L1, GALNT16, TYMP, DDX24, OTUB2, CBX6, MIR208B, PAPLN, PSEN1, DNAL4, SUN2,
TOMM22, JOSD1, SYNJ2BP-COX16, CMA1, SETD3, TMEM184B, NPTXR, TECPR2, GTPBP1, SLC8A3, DICER1-AS1, ERG28, CCNK, OGFRP1, ZDHHC22, CIPC, CCDC85C, SMOC1, ACOT4, TCF20, TRMU, GTSE1, SLC25A17, CCDC197, ASB2,
NOVA1, DGCR6, DNAL1, GYG2P1, MARK3, TRMT61A, CKB, FAM181A, FAM181A-AS1, BAG5, RCOR1, ZNF890P, FKBP5, COQ6, SPATA7, IRF2BPL, SNU13, TGFB3, MIDEAS, APOBEC3G, APOBEC3F, DCAF5, EIF5, SNORA28, GPATCH2L,
IFT43, MTCH1, FAM227A, CBY1, CHKB-DT, DIO2, CATSPERB, ATP6V1D, BATF, LINC01148, CHKB, SYCE3, VIPAS39, KLHDC7B, AHSA1, ISM2, DGCR5, CDH24, SLC7A8, REM2, ACIN1, CBLN3, KHNYN, SDR39U1, NYNRIN,
DIO2-AS1, KLC1, RIPK3, NFATC4, KCNK10, CLMN, ADCY4, RABGGTA, LTB4R, NOP9, CIDEB, LTB4R2, DHRS1, TRIP11, MIR4707, RBM23, C14orf93, HAUS4, PRMT5, AJUBA, LOC730668, PSMB5, PSMB11, SLIRP, SLIRP-OT1,
PPP4R3A, DAD1, XRCC6, DESI1, MAPK8IP2, ADCK1, TTTY20, RPS4Y2, TMSB4Y, ESRRB, TTTY10, EIF1AY, EIF2S1, PLEK2, PAPOLA, ANGEL1, VASH1, ALKBH1, CLPS, LRRC74A, SREBF2, LINC00605, PRODH, TNFAIP2, EXOC3L4,
CTSG, GZMH, GZMB, ABHD4, SLC39A9, PRKY, MIR3619, MIR4535, AK7, APOBEC3B, PCNX1, TMEM229B, TTC8, POMT2, MIR1260A, NGB, TBC1D22B, NGDN, LOC145474, SNORD56B, SAMD15, CCDC167, CMTR1, EXD2, TMEM63C,
OR10G3, SLC7A7, LRP10, OXA1L, SALL2, MIR208A, NUMB, GRAMD4, CSNK1E, GPR65, HISLA, HHIPL1, TTTY5, RBMY2FP, OR10G2, PLEKHD1, PRR34-AS1, PRR34, NLGN4Y, NLGN4Y-AS1, FGD2, DMC1, CCZ1, DPF3, EFCAB11,
COA8, FLVCR2, SERPINA11, CLBA1, CDCA4, MIR4710, ZC3H14, STON2, TTLL5, MMP14, MRPL52, GPR132, SERPINA1, KDELR3, TDP1, FBLN5, KCNJ4, TC2N, ZC3H7B, FLRT2, JDP2, PPARA, RBMY2EP, TUBGCP6, MIRLET7B,
MIR4763, BAIAP2L2, MEI1, PALS1, CERK, MIR4708, TTTY13, FUT8-AS1, GPR68, TAFA5, METTL3, SPTLC2, TTTY15, MIR4706, RPGRIP1, DAZ2, RAB2B, TOX4, SNORD8, LOC100506321, SUPT16H, SNORD9, CHD8, AP5M1, CHURC1,
GPX2, RAB15, AMELY, TBL1Y, OR10C1, MIRLET7A3, GUSBP4, NEK9, PIM1, VTI1B, RDH11, PIGH, LOC100289650, RNF8, OR2H1, MAS1L, RDH12, BCL2L2, PPP1R3E, PABPN1, BCL2L2-PABPN1, LINC00899, SLC22A17, AKAP5, SPTB,
IL25, CMTM5, EFS, MYH6, TEX21P, ZBTB25, ZBTB1, HSPA2, SERPINA12, MIR4462, MTHFD1, RBFOX2, UNC79, ACTN1, CYP2D6, CYP2D7, NDUFA6-DT, SIPA1L1, MIS18BP1, PSMC1, DDX17, MYH7, EML1, OR4E2, OR12D2,
OR11A1, OR12D3, PLEKHG3, DDHD1, PPP1R36, CEP170B, VESTAR, INF2, ADSS1, ZBTB42, AKT1, SIVA1, SELENOO, MIR3667HG, PLD4, AHNAK2, LINC01310, C14orf180, TMEM179, CYP46A1, PTPN21, LINC00520, RPL13AP3, TBPL2, ATG14,
PLEKHH1, PTGER2, CCDC88C, FERMT2, GNPNAT1, ERO1A, PSMC6, STYX, SLC39A11, ZFYVE26, SNORD127, FKBP3, MIRLET7BHG, ZFP36L1, FOS, LINC01220, KTN1, KTN1-AS1, TBC1D22A, FANCM, RPS6KA5, FUT8, SNW1, RBMY1A3P, PRPF39,
NUDT14, DORIP1, KLHL28, RPL10L, FNTB, MAX, CHURC1-FNTB, TTTY16, CLPSL1, TTTY12, EXOC5, TMED10, BTBD6, ABT1, NRDE2, ARG2, GABBR1, MOG, ZFP57, PSG10P, UBD, HLA-F, MDGA1, HOMEZ, HLA-F-AS1,
IFITM4P, SNORD32B, OR2H2, LINC01015, SERPINA9, HLA-G, PANX2, TRABD, LOC554223, HCG4, ARHGAP8, KCNK13, JAG2, DGLUCY, SNORA11B, SCAND3, TMEM217, TTTY18, TTTY11, OR5V1, WDR89, BTN3A1, BTN2A2, BTN3A2, RBMY3AP,
PCDH11Y, ENPP4, PLA2G7, SLC25A27, TDRD6, TTTY19, SPMIP9, EIF2AK3, GLO1, FBXO34, H2BC4, H2AC6, RGS6, DLGAP5, LGALS3, GALC, HFE, H1-6, H4C3, PTGDR, H2AC4, H3C2, LINC00641, H4C2, EML5,
NID2, H3C3, H2BC3, MIR4639, MYLIP, PELI2, GPHN, MIR586, MIR4642, PRSS16, H4C9, LOC100270746, HMGN4, H2BC11, H2BC12, H2AC12, H2AC11, MIR3143, TOGARAM1, SNAR-H, TRIM38, H1-1, OR4K13, ZNF322, MIR5580,
H1-2, BTBD9, TXNDC16, DYNC1H1, FOXI3, RPIA, ANKRD36BP2, LINC00642, OR2B3, OR2J3, FSCB, TRIM27, LOC401242, LOC100129636, ZNF311, OR2W1, GPX5, MAPK1IP1L, OR5AU1, SGPP1, ANKRD66, HNRNPC, SYNE2, RUNX2, H3C8,
H2BC10, H4C8, ENPP5, H3C7, H2BC9, H4C7, H4C6, CYP39A1, ESR2, PPP2R5E, H3C6, CIMAP1B, MIR4436A, H1-3, H2BC8, H2AC8, FRMD6-AS1

Low copy number (629):
EML3, CCDC169, C8orf74, MTA2, SOX7, MYC, DNAI3, UST, PRSS55, CCDC169-SOHLH2, MEGF6, RP1L1, XKR6, SACK1A-AS1, SACK1A, MIR4663, TBC1D31, HAS2, HAS2-AS1, ARHGAP10, MIR1207, DSCC1, MTBP, CASC8, PCAT1,
MIR4471, PABPC1, POU5F1B, SNX31, POP1, ERICH5, DERL1, FBXO32, ZHX1, C8orf76, ZHX1-C8orf76, NTAQ1, COL14A1, UTP23, RAD21-AS1, MIR3610, RAD21, LINC01300, GPR20, LRATD2, MIR1206, TAF2, MRPL13, STXBP5-AS1, YWHAZ,
ZNF706, ANXA6, NACA4P, SLEAR, LINC00977, RRM2B, MIR5680, UBR5, ATP6V1C1, KLF10, MIR548A3, AZIN1, MTDH, ENY2, EBAG9, TRHR, NUDCD1, COX6C, ANKRD46, POLR2K, FBXO43, RPL30, SNORA72, RIDA, ASAP1-IT1,
RNF19A, ATAD2, KCND3, AARD, MIR1205, MIR1208, MIR4661, DENND3, TMEM70, ELOC, SLC26A7, FLJ39080, MIR2052, TMEM74, PIP4P2, STAU2-AS1, TRIB1, OSR2, LAPTM4B, DNM3, ZNF572, LINC00964, SQLE, DEPTOR, GSDMC,
SAMD12-AS1, WASHC5, ASAP1-IT2, RPL7, RDH10, LOC100130301, NBEA, CCN3, MIR1204, FAM91A1, GDAP1, OC90, UBE2W, KCNS2, PKHD1L1, TSPYL5, SPAG1, RBM12B, RBM12B-AS1, MTERF3, TMEM67, DCSTAMP, ZFHX4-AS1, LRRC69, ABRA,
EIF3H, SLC45A4, LY96, MIR5681A, MIR5681B, CIBAR1, LINC00861, PI15, TPTE2P1, NECAB1, OTUD6B, COLEC10, ENPP2, PTP4A3, RMDN1, ATP6V0D2, MED30, KLHL38, MIR5194, PDP1, MIR378D2, C8orf88, KCNV1, TERF1, E2F5,
RBIS, RIPK2, CA1, CA13, CALB1, CA2, CA3, ZAR1, TMEM71, HPYR1, NIPAL2, LOC100500773, GEM, CFAP418, PLEKHF2, MIR3151, ODF1, BAALC-AS2, DCAF13, PEX2, HEY1, UQCRB, ZFAT-AS1, MIR30D, MIR30B,
MIR875, MIR599, LRP12, CPNE3, LRRCC1, ZBTB10, PSKH2, IL7, ZHX2, LINC02906, HNF4G, DCAF4L2, KCNK9, FABP5, PMP2, FABP12, FABP4, FABP9, TMEM64, EMC2, SNTB1, SYBU, SLC30A8, WWP1, OR4D6,
PPP4R1L, TMEM65, DECR1, LOC100287846, NSMCE2, RNF139, NDUFB9, TATDN1, MIR5708, NBN, TYW2, OSGIN2, FLJ46284, MIR548AO, MAL2, FSBP, PKIA, ANXA13, NDUFAF6, INTS8, TP53INP1, CCNE2, BAALC-AS1, SLC25A32, RGS22,
ZFAND1, IMPA1, SLC10A5, STMN2, SNX16, MATN2, ZC2HC1A, TNFRSF11B, LOC286094, TRIQK, KIF27, CHRAC1, LINC00293, CHMP4C, ANGPT1, FER1L6-AS1, SBSPON, LINC01298, EBF1, REXO1L1P, HHLA1, MRPS28, DPY19L4, LOC100288748, ESRP1,
MIR3150A, MIR3150B, BAALC, CTHRC1, MSC, PTDSS1, SDC2, KHDRBS3, NDRG1, GNAS, MIR296, MIR298, GNAS-AS1, ZFHX4, LINC00536, CIBAR1-DT, CNGB3, STX16-NPEPL1, NPEPL1, STX16, RAB22A, TPD52, ZNF704, MIR2053, SNAI2,
CRISPLD1, TRPA1, LOC392232, LOC100506384, NELFCD, DNAAF11, CDH17, JPH1, CEBPD, ALKAL1, UBE2V2, CPQ, NPBWR1, TRAM1, SOX17, SNHG6, SNORD87, VCPIP1, C8orf44, VXN, MYBL1, CYRIB, AGO2, PHF20L1, APCDD1L,
LOC100132891, EIF3E, CLXN, MIR548D1, MIR548AA1, PTPN14, RAD54B, MCM4, EPHA3, PPDPFL, PPP1R3D, FAM217B, SYCP2, TCEA1, PRDM14, MROH5, CRH, LINC00967, TRIM55, EDN3, LINC00534, ATP5F1E, CTSZ, ZNF831, RRS1-DT,
FZD6, LOC286189, LINC01289, STAU2, CCN4, DPYS, MRPL15, LYPLA1, MIR4533, COPS5, TCF24, CSPP1, PTTG3P, RSPO2, LACTB2, LOC286190, RRS1, ADHFE1, PCMTD1, GDF6, VAPB, MIR1257, MOS, RPS20, SNORD54,
SBF1P1, RP1, MIR646HG, CDH26, PPP1R42, SULF1, SLMO2-ATP5E, PRELID3B, TUBB1, LINC01299, ATP6V1H, ZFAT, CCDC174, PSMA7, HRH3, ADRM1, LAMA5, MIR124-2, MIR124-2HG, GRIP2, SGK3, MCMDC2, C8orf44-SGK3, SLCO5A1, SNORA7A,
RPL32, TMEM40, MMP16, CHCHD7, SDR16C5, PLAG1, ARMC1, LINC00968, LINC00251, TMEM68, CYP7A1, TGS1, LOC401463, BHLHE22, SLC7A13, ZFPM2, RB1CC1, LSM3, DNAJC5B, HDAC11, XPC, LINC00588, LOC286177, FAM194C, LSM14B,
MTG2, PTK2, SLA, UBXN2B, NCOA2, STK3, RUNX1T1, APCDD1L-DT, GGH, BPNT2, TTPA, YTHDF3, MTFR1, PENK, RGS20, PDE7A, NKAIN3, SDCBP, CYP7B1, ADGRB3, ST3GAL1, NUP210, CHCHD4, ASAP1, OSBPL2,
NSMAF, CAND2, OPRK1, LOC100507651, FGD5P1, SS18L1, PRKDC, TOX, ARFGEF1, MIR548H4, TMEM43, FAM135B, C8orf34, WNT7A, XKR9, TPRXL, LINC00620, MIR4470, ASPH, PRSS45P, EXT1, MLLT10P1, SPIDR, PREX2, EFR3A,
TIMP4, CA8, RAB2A, SLC6A6, ST18, FER1L6, LYN, TG, LOC100130298, FRG1BP, SAMD12, TAMM41, MKRN2OS, TRPS1, TSEN2, LOC100505718, MIR885, MKRN2, BRK1, FANCD2OS, CIDECP1, LOC401052, EMC3, FANCD2, ARPC4,
OGG1, CAMK1, BRPF1, TADA3, CPNE9, PRRT3, JAGN1, PRRT3-AS1, CRELD1, CIDEC, IL17RE, VHL, GHRLOS, GHRL, LINC00852, PGA3, CAV3, PVT1, DAZL, OXNAD1, DPH3, RPUSD3, IL17RC, MTMR14, LHFPL4,
XCR1, XKR4, SEC13, PGA4, LINC00606, MTSS1, RAF1, SLC6A1-AS1, HRH1, MIR3714, VPS13B, PLCL2, CXCR6, PAG1, TTLL3, ARPC4-TTLL3, GRHL2, MIR563, CCR1, TATDN2, RAD18, PHACTR3, TCAIM, ZNF445, ZNF197,
ZNF660, ZNF35, ZNF502, ZNF501, KIAA1143, ZKSCAN7, FGD5-AS1, MRPS25, SSUH2, FAM110B, CNBD1, CCR9, CLEC3B, EXOSC7, CDCP1, CCR3, LINC00312, THUMPD3-AS1, SETD5, CCR2, CCR5, CCRL2, TMEM158, CHD7, MAPK10,
MIR4270, CFAP418-AS1, LZTFL1, METTL6, SH3BP5-AS1, COL6A4P1, CAPN7, MIR138-1, MIR564, TMEM42, TGM4, KIF15, NR2C2, SLC6A1, OXTR, EOMES, CRIPTO, ANKRD28, ALS2CL, LIMD1-AS1, LIMD1, PRSS50, LOC100132146, RALYL, SGO1-AS1,
SGO1, PP2D1, PRSS46P, LRRC2, LINC00692, OXSM, COLQ, THUMPD3, LARS2-AS1, SLC6A20, VENTXP7, HACL1, NGLY1, SATB1, RTP3, LPIN3, EMILIN3, KCNB2, EAF1, COL22A1, TOPAZ1, SACM1L, RBSN, FGD5, AZI2,
SUSD5, CMC1, LRRC3B, LINC01192, ZDHHC3, TMIE, RAB5A, PTH1R, NR1D2, LINC00691, PRSS42P, MIR4442, TOP2B, BTD, MIR4791, MIR128-2, PDCD6IP, CLVS1, UBP1, SH3BP5, TMPPE, PLCG1, FBXL2, GPD1L, RFTN1,
PXDNL, PPARG, MYZAP, GCOM1
